# abolished chromatin silencing at silent mating-type cassette

Organism: Schizosaccharomyces pombe
Source: PomBase single-locus phenotype annotations

A cellular process phenotype observed in the vegetative growth phase of the life cycle in which chromatin silencing does not occur at the silent mating-type cassettes.

Genes whose perturbation gives this phenotype (17):
- caf1 (CCR4-NOT core DEDD family RNase subunit Caf1): caf1delta (deletion, transcript expression level) PMID:37279920; caf1delta (deletion, reporter gene assay) PMID:37279920; caf1delta (deletion, cell growth assay) PMID:37279920; 3 more
- chp2 (heterochromatin (HP1) family chromodomain protein Chp2): chp2delta (deletion, reporter gene assay) PMID:37400983
- cid14 (TRAMP complex poly(A) polymerase subunit Cid14): cid14delta (deletion, reporter gene assay) PMID:17512405
- clr3 (class 2 histone deacetylase Clr3): clr3delta (deletion, reporter gene assay) PMID:39096900; clr3delta (deletion, reporter gene assay) PMID:41786738; clr3-735 (amino_acid_mutation, Not assayed or wild type, reporter gene assay) PMID:39096900
- clr4 (histone lysine H3-K9 methyltransferase (Suv39) Clr4): clr4-IDR-Mut3 (amino_acid_mutation, Not assayed or wild type, reporter gene assay) PMID:40923761; clr4-W31G (amino_acid_mutation, Not assayed or wild type, reporter gene assay) PMID:41786738; clr4-3FA (amino_acid_mutation, Not assayed or wild type, reporter gene assay) PMID:41786738
- cul4 (CLRC complex subunit, cullin 4): cul4-1 (fusion_or_chimera, Not assayed or wild type, reporter gene assay) PMID:16127433
- hht1 (histone H3 h3.1): hht1-K14R (amino_acid_mutation, Not assayed or wild type, reporter gene assay) PMID:41786738
- hht3 (histone H3 h3.3): hht3-K9R (amino_acid_mutation, Not assayed or wild type, reporter gene assay) PMID:41786738
- lid2 (Lid2 complex histone demethylase subunit Lid2): lid2-j (unknown, Not assayed or wild type, cell growth assay) PMID:18957202
- mit1 (SHREC complex ATP-dependent chromatin remodeller Mit1): mit1delta (deletion, reporter gene assay) PMID:39096900
- mot2 (CCR4-Not complex subunit Mot2): mot2-C37A (amino_acid_mutation, Overexpression, reporter gene assay) PMID:37279920; mot2-C37A (amino_acid_mutation, Overexpression, quantitative PCR) PMID:37279920; mot2delta (deletion, reporter gene assay) PMID:37279920; 9 more
- mst2 (histone acetyltransferase Mst2): mst2-CDx2 (fusion_or_chimera, Not assayed or wild type, reporter gene assay) PMID:39096900
- mtr4 (TRAMP complex ATP-dependent RNA helicase subunit Mtr4): mtr4-1 (unknown, Not assayed or wild type, reporter gene assay) PMID:17512405
- raf1 (CLRC ubiquitin ligase complex WD repeat subunit Raf1/Dos1): raf1delta (deletion, reporter gene assay) PMID:16157682; raf1-R518H (amino_acid_mutation, Not assayed or wild type, reporter gene assay) PMID:41501458
- raf2 (CLRC ubiquitin ligase complex subunit Raf2): raf2delta (deletion, reporter gene assay) PMID:16157682
- sir2 (histone deacetylase, Sirtuin family, NAD-dependent Sir2): sir2delta (deletion, reporter gene assay) PMID:12867036
- snf5 (SWI/SNF complex subunit Snf5): snf5-CDx2 (fusion_or_chimera, Not assayed or wild type, reporter gene assay) PMID:39096900

Identifier: FYPO:0007336
Synonyms: abolished chromatin silencing at mating-type region heterochromatin; abolished chromatin silencing at silent mating-type cassette during vegetative growth; chromatin silencing at silent mating-type cassette abolished
Parent terms: is a abnormal chromatin silencing at silent mating-type cassette; is a abolished chromatin silencing
